GO term: negative regulation of T cell proliferation
Species: Xenopus tropicalis
Database: Gene Ontology annotations
Description: Any process that stops, prevents or reduces the rate or extent of T cell proliferation.
Identifier: GO:0042130
Synonyms: down regulation of T cell proliferation; down-regulation of T cell proliferation; downregulation of T cell proliferation; negative regulation of T lymphocyte proliferation; negative regulation of T-cell proliferation; negative regulation of T-lymphocyte proliferation
Parent terms: is a regulation of T cell proliferation; is a negative regulation of lymphocyte proliferation; is a negative regulation of T cell activation
Regulates: negatively regulates T cell proliferation
Child terms with annotated genes: negative regulation of alpha-beta T cell proliferation (5)
Aspect: biological process
Evidence codes: IBA biological aspect of ancestor

Genes annotated directly: involved in, IBA (8):
cd80, cd86, hhla2, LOC100489320, LOC100496873, LOC101731191, pdcd1lg2, tnfrsf21

Further genes annotated to more specific terms (5):
- lgals9 (galectin 9)
- tnfrsf14 (TNF receptor superfamily member 14)
- LOC105945375
- lgals9b (galectin 9B)
- lgals9c (lectin, galactoside-binding, soluble, 9C)
